# negative regulation of ubiquitin protein ligase activity

Organism: Homo sapiens
Source: Harmonizome dataset GO Biological Process Annotations 2023
Set type: biological process
Association: gene-biological process associations from curated gene annotations
Measurement: association by literature curation

Genes (9):
- RPL5 (ribosomal protein L5)
- MAD2L2 (mitotic arrest deficient 2 like 2)
- RPL11 (ribosomal protein L11)
- FBXO5 (F-box protein 5)
- MAD2L1 (mitotic arrest deficient 2 like 1)
- RPL17 (ribosomal protein L17)
- BAG2 (BAG cochaperone 2)
- RPS7 (ribosomal protein S7)
- USP44 (ubiquitin specific peptidase 44)

Link: http://amigo.geneontology.org/amigo/term/GO_1904667
